Renal Insufficiency
Homo sapiens, DisGeNET, all sources

UMLS: C1565489
Class: Disease or Syndrome

Score 0.3 or more (17):
APOE GLA TLR4 AGT ACE PPARG EPO EDN1 IDH2 MME NOX4 CYBA CYP24A1 IFNA2 IFNG INS LEPR

Score 0.1 to 0.3 (257):
UMOD, SCARB2, HNF1B, AQP2, CAV1, HLA-B, HSD11B2, IL10, MT-CO2, PKD1, SPP1, WT1, APRT, ABCC6, C3, COL4A3, COL4A4, COL4A5, CTLA4, EYA1, FN1, GATA3, HLA-DRB1, LCAT, MEN1,
NPHS1, PAX2, STAT4, BSND, PTPN22, SMARCAL1, WDR19, HPSE2, BBS10, NLRP3, AGXT, ALB, ALOX12B, FAS, FASLG, STS, AVPR2, BRCA1, BRCA2, C1QA, C1R, C4A, CASP10, CHD4, CHRM3,
ERCC8, CLCN5, CLCNKA, CLCNKB, CCR1, CCR6, COL4A1, COL7A1, CPT2, CST3, CCN2, CTNS, DNASE1L3, DPP4, ELN, ERCC4, ERCC6, FANCA, FANCC, FANCD2, FANCE, ACSL4, FAH, FANCB, FANCF,
FANCG, FOS, SLC37A4, GPR35, GSN, GTF2I, HBB, HLA-DPA1, HLA-DPB1, HMBS, HOXA13, HPRT1, HPS1, CFI, IL12A, IRAK1, IRF5, ITGA3, LCN2, LDHA, LHX1, LIMK1, LMX1B, MEFV, KMT2A,
MST1, MT-CO1, MT-CO3, MT-ND1, MT-ND4, MT-ND5, MT-ND6, MT-TE, MT-TF, MT-TH, MT-TK, MT-TL1, MT-TQ, MT-TS1, MT-TS2, MT-TT, MT-TW, MMUT, MYD88, MYH9, NOTCH2, NPHP1, OCRL, PRDX1, PBX1,
PEX7, PGAM2, PGK1, PHYH, PKHD1, PRKCD, PRPS1, PRTN3, PTH, PYGM, RAD21, RAD51, RAD51C, REN, RFC2, SALL1, SCNN1A, SCNN1B, SCNN1G, SIX1, SLC3A1, SLC5A2, SLC34A1, SULT2B1, TCF4,
TGFB1, TGM1, TSC1, TSC2, CLIP2, XRCC2, ALMS1, SMC1A, KLRC4, OFD1, ELP1, BAZ1B, CLDN10, SMC3, GCM2, GRHPR, COG1, EIF2AK3, GTF2IRD1, ZNF592, IFT140, KIAA0586, LRIG2, MAFB, AMMECR1,
RASGRP1, IKZF1, MAD2L2, SLC30A9, AGPAT2, SDCCAG8, PNPLA6, IFT27, SLC7A9, ZNF423, RPGRIP1L, LEMD3, CD2AP, KCNE5, SHPK, NIPBL, MMACHC, ABCA12, IFT172, BSCL2, TBL2, NPHP3, UBE2T, MLXIPL, TMEM216,
DACT1, TMEM138, DYNC2LI1, ERAP1, FAM20A, TMEM260, RMND1, DYNC2I1, FANCL, RFWD3, SETD5, FANCI, HDAC8, BTNL2, INPP5E, WDR35, CC2D2A, IFT80, FANCM, ALOXE3, XYLT1, XYLT2, INF2, TMEM237, CDC73,
TMEM231, DYNC2H1, PALB2, TTC21B, EHMT1, CSPP1, DHDDS, BICC1, CEP290, FUZ, CLPB, VANGL1, BRIP1, SLX4, WDR73, DYNC2I2, TMEM67, CCNQ, BBIP1, SDR9C7, CYP4F22, SIX5, IL23R, CEP120, DZIP1L,
ANKS6, CAVIN1, CRB2, UBAC2, NIPAL4, LIPN, IL12A-AS1

Score below 0.1, mostly text-mined (341):
RAPGEF5, CRP, AGTR1, MTHFR, ABCB1, FGF23, CYP3A4, NR3C2, TNF, LGALS3, IL1B, MMP9, RARRES2, VEGFA, ADIPOQ, HAVCR1, ADM, ALK, APOA4, B2M, CYP3A5, GPT, HIF1A, HMOX1, IL1A,
IL6, IL18, LPA, NPPB, SERPINA5, PTGS2, TTR, VDR, KL, GDF15, SLCO1B1, ADAMTS13, CABIN1, IGAN1, NT5C1A, PCSK9, C20orf181, AVP, BRAF, CASP3, CYP2C9, CYP11B2, DECR1, ENPEP, FABP4,
MSTN, CFH, IL2RA, IL17A, ISG20, MMP3, MPO, NAGLU, NOS3, PENK, SCN7A, SDC1, PPIG, SLC22A8, DNM1L, CLDN16, OGA, UTS2, RASSF1, TBC1D9, PADI4, SMUG1, NBAS, ANGPTL8, RETN,
ACE2, DHX40, MUC16, SLC22A12, MTCO2P12, NAT2, ADD1, PARP1, ADRA1A, ADRA2B, ADRB2, AGER, AGRP, AKT1, AKR1B1, ALOX5, AMBP, ANGPT2, ANPEP, ANXA1, APEX1, APOA1, AQP4, ARSA, BCL2,
BID, BMP7, BRS3, VPS51, CALB2, CASR, CAT, CBS, CD5L, CD34, CD40, CD59, CDH4, CDKN2A, CHGA, CHGB, CLU, CCR5, CMKLR1, CNR1, COPA, CPM, CPOX, CRH, CRMP1,
CSF2RA, VCAN, NCAN, CTSG, CYP1A2, CYP2C19, CYP2D6, DNTT, ATN1, EDNRA, EGF, EMP1, EPAS1, EPHB2, STX2, ESR1, ESRRA, F2, F3, FABP1, FECH, FLNB, MTOR, G6PC1, GABPA,
GCG, GCKR, GCNT2, GHSR, GIP, GOT1, GPR42, GRN, GSTP1, GTS, GUCA2A, HAGH, HARS1, HGF, HLF, HP, HSPG2, ICAM1, IFNA1, IFNA13, IGF1, IGF2, IGFBP1, IGHA1, IL2,
KCNQ1, KLK1, KRAS, LAMB2, LAMC1, LDLR, LEP, LGALS3BP, CYP4F3, MB, MDM2, ME1, MMP2, MSH2, MTNR1A, MTX1, NFE2L2, NFKB1, NFKBIA, NPR1, OLR1, TNFRSF11B, PAEP, SERPINE1, CDK16,
PECAM1, SERPINF1, PI3, PIK3C3, PLAT, PML, PODXL, PON2, PPARA, PREP, PRKAA1, PRKAA2, PRKAB1, PRKACG, PRKCB, MAPK1, MAPK3, MASP1, PTHLH, MOK, RBP4, RENBP, RNU1-4, SARS1, SCT,
CCL2, SDC2, SELE, SELP, SRSF5, SGK1, SLC2A1, SLC2A2, SLC5A1, SLC12A3, SPINK1, SRY, SSTR4, ST2, STAT3, TGFB3, TGFBR2, THBD, TIMP1, TNNI3, TP53, TRPC3, UGT2B17, UTRN, VDAC1,
VWF, NPHS2, HMGA2, EPX, RASAL1, APOL1, DEGS1, DENR, USO1, BECN1, PEA15, RIPK1, MAP3K14, ARTN, AIFM1, HGS, LPAR2, ABCG2, KEAP1, TLK1, MSLN, ABCC4, FSTL3, SEMA3A, NXF1,
CXCL13, CXCR6, EBP, HPSE, C1QL1, BTG3, SLC2A6, CILK1, NEDD4L, UFL1, TNFRSF13B, SEC14L2, DAPK2, IL17RA, SLC17A5, DKK3, C5AR2, COMMD5, HIPK2, KCNIP1, IL22, TBX22, PLEKHO1, GHRL, CLIC5,
A4GALT, MOV10L1, SNRK, MKS1, SARS2, PBK, MYDGF, SLC2A9, ACKR3, SHROOM3, HAMP, CXCL16, TRPV4, NFKBIZ, P2RY12, CDK15, VKORC1, NOX5, NLRX1, PNPLA3, SESN2, CNDP1, ABCC10, LRSAM1, IL34,
CLDN19, PGAM5, NRK, SFTA3, COPD, CHAMP1, BTBD8, MIR122, MIR150, MIR191, MIR21, MIR17HG, MIR377, OCLN, LOC102724560, H3P10
